Kidney_D'Alessio07_29genes
Homo sapiens, GeneSigDB

TABLE 1. Genes induced by TSA in HEK 293 cells either treated with TSA (300 nM) for 72 h in duplicate or left untreated as a control. Total RNA was subjected to a differential expression microarray analysis using HuGeneFL DNA microarrays containing oligonucleotides specific for approximately 25 000 human transcripts. The table lists representative genes which showed consistent changes in both experiments

Tissue: Kidney
Study organism: Human
Platform: affy_HuGeneFL
Source paper: PMID 17709385, Table11

Genes (25):
- ANXA1 (annexin A1)
- ARC (activity regulated cytoskeleton associated protein)
- ATF3 (activating transcription factor 3)
- CGA (glycoprotein hormones, alpha polypeptide)
- CLU (clusterin)
- DHRS2 (dehydrogenase/reductase 2)
- FOS (Fos proto-oncogene, AP-1 transcription factor subunit)
- FOSL2 (FOS like 2, AP-1 transcription factor subunit)
- GADD45B (growth arrest and DNA damage inducible beta)
- GAGE12G (G antigen 12G)
- GAGE12I (G antigen 12I)
- GAGE2C (G antigen 2C)
- H2AC19 (H2A clustered histone 19)
- HSPA1A (heat shock protein family A (Hsp70) member 1A)
- LGALS1 (galectin 1)
- MMP12 (matrix metallopeptidase 12)
- NTS (neurotensin)
- PPP1R15A (protein phosphatase 1 regulatory subunit 15A)
- SNAI1 (snail family transcriptional repressor 1)
- SPANXA1 (sperm protein associated with the nucleus, X-linked, family member A1)
- SPANXC (SPANX family member C)
- SSX1 (SSX family member 1)
- STXBP6 (syntaxin binding protein 6)
- TEX14 (testis expressed 14, intercellular bridge forming factor)
- TMEM184B (transmembrane protein 184B)
